microRNA set: NAA16
Species: Homo sapiens
Database: miEAA, miRTarBase mature

microRNAs (3):
- hsa-miR-155-5p
- hsa-miR-18a-3p
- hsa-miR-374b-5p
